Organism: Gallus gallus
Source: Gene Ontology annotations
Aspect: biological process
Evidence codes: IEA electronic annotation

Genes annotated directly (1):
- SCARB1 (scavenger receptor class B member 1): involved in, IEA

GO term: regulation of phosphatidylcholine catabolic process
Any process that modulates the rate, frequency or extent of phosphatidylcholine catabolism. Phosphatidylcholine catabolic processes are the chemical reactions and pathways resulting in the breakdown of phosphatidylcholines, any of a class of glycerophospholipids in which the phosphatidyl group is esterified to the hydroxyl group of choline.
Identifier: GO:0010899
Parent terms: is a regulation of phospholipid catabolic process; is a regulation of phosphatidylcholine metabolic process
Regulates: regulates phosphatidylcholine catabolic process
